Organism: Homo sapiens
Source: Rat Genome Database disease ontology annotations
Evidence codes: IAGP association of genotype and phenotype

Genes annotated directly (2):
- PLCG1 (phospholipase C gamma 1): IAGP from ClinVar; IAGP from OMIM; IAGP from ClinVar PMID:25741868
- STXBP3 (syntaxin binding protein 3): IAGP from ClinVar PMID:25741868

Disease: IMMUNE DYSREGULATION, AUTOIMMUNITY, AND AUTOINFLAMMATION
This disease is an immunologic disorder characterized by anemia and thrombocytopenia associated with circulating autoantibodies, positive Coombs test, and increased levels of proinflammatory cytokines due to constitutive activation of immune-related signaling pathways.
Identifier: DOID:9007944
Synonyms: ACTIVATING PLCG1 VARIANT-ASSOCIATED SYNDROME; APLS; IDAA
Parent terms: is a autoimmune disease; is a Hereditary Autoinflammatory Diseases
